# Norovirus Hu/GII.4/Caringbah/NSW409G/2011/AU VP1

Organism: Homo sapiens
Source: Enrichr library Virus-Host PPI P-HIPSTer 2020
Set type: human proteins that interact, or are predicted to interact, with a virus or viral protein
Resource: http://phipster.org/

Genes (55):
AP2A1, APP, ARHGEF4, ATM, B2M, BAG3, BRCA1, CD8A, CDK2, CTNNB1, EGFR, ENO1, EP300, ERBB2, ERBB3, EZR, FLNA, FN1, GRB2, GRK2, HLA-A, IGSF8, ITGA4, KIR3DS1, LGALS1,
LILRB1, LILRB2, MSN, NFKB1, NPM1, PFAS, PIK3R1, PSMB6, RELA, SFN, SQSTM1, SRC, STAT1, STAT3, SUMO1, SUMO2, TARS1, TERF1, TERF2, THBS1, TRIM21, UBC, UBD, VCAM1, YWHAB,
YWHAE, YWHAG, YWHAH, YWHAQ, YWHAZ
